Disease: posterior polymorphous corneal dystrophy 4
Species: Xenopus laevis
Database: Alliance of Genome Resources disease annotations
Description: A posterior polymorphous corneal dystrophy that is characterized by an irregular posterior corneal surface with occasional opacities of variable size and shape and that has material basis in heterozygous mutation in the GRHL2 gene on chromosome 8q22.
Identifier: DOID:0080669
Synonyms: PPCD4
Parent terms: is a autosomal dominant disease; is a posterior polymorphous corneal dystrophy
Evidence codes: IEA electronic annotation

Associated genes (2):
- grhl2.L (grainyhead like transcription factor 2 L homeolog): implicated via orthology, IEA based on GRHL2 (Hsa)
- grhl2.S (grainyhead like transcription factor 2 S homeolog): implicated via orthology, IEA based on GRHL2 (Hsa)
